Organism: Homo sapiens
Source: Enrichr library BioPlex 2017
Set type: proteins that physically interact with the named protein or belong to its complex
Resource: http://bioplex.hms.harvard.edu/

Genes (11):
- DSG4 (desmoglein 4)
- HEPHL1 (hephaestin like 1)
- LYG2 (lysozyme g2)
- PREP (prolyl endopeptidase)
- CALHM4 (calcium homeostasis modulator family member 4)
- GABARAPL1 (GABA type A receptor associated protein like 1)
- SELENBP1 (selenium binding protein 1)
- PKP3 (plakophilin 3)
- TCHH (trichohyalin)
- HEXIM1 (HEXIM P-TEFb complex subunit 1)
- DUSP14 (dual specificity phosphatase 14)

Gene list: NSMAF
